# sulfate transmembrane transport

Organism: Homo sapiens
Source: Harmonizome dataset GO Biological Process Annotations
Set type: biological process
Association: gene-biological process associations from curated gene annotations
Measurement: association by literature curation

The directed movement of sulfate across a membrane. (Gene Ontology, GO_1902358)

Genes (12):
- SLC13A1 (solute carrier family 13 member 1)
- SLC26A1 (solute carrier family 26 member 1)
- SLC26A10P (solute carrier family 26 member 10, pseudogene)
- SLC26A11 (solute carrier family 26 member 11)
- SLC26A2 (solute carrier family 26 member 2)
- SLC26A3 (solute carrier family 26 member 3)
- SLC26A4 (solute carrier family 26 member 4)
- SLC26A5 (solute carrier family 26 member 5)
- SLC26A6 (solute carrier family 26 member 6)
- SLC26A7 (solute carrier family 26 member 7)
- SLC26A8 (solute carrier family 26 member 8)
- SLC26A9 (solute carrier family 26 member 9)

Link: http://amigo.geneontology.org/amigo/term/GO:1902358
